muscular disease
Homo sapiens, Harmonizome dataset GWASdb SNP-Disease Associations

A musculoskeletal system disease that affects the muscles. (Human Disease Ontology, DOID_0080000)

Link: http://jjwanglab.org/gwasdb/gwasdb2/gwasdb2/go_trait/DOID:0080000
Set type: disease
Association: gene-disease associations by manual GWAS curation
Measurement: genetic association by data aggregation from genome-wide association and other genetic association studies

Genes (317):
ITPRID2, LOC100506901, IPMK, CSMD1, RYR2, UTRN, MAOA, MACROD2, FAM133A, IFIT1B, STK36, SLC1A2, HTT-AS, IL12B, FBXL17, DOCK9, COL28A1, PTPN14, NPAS3, ESRRG, UCK2, LINGO2, SCML4, CTNNA3, NTRK3,
CFTR, KYNU, TNFRSF11B, CYTH1, PRKAR2B, MYO5B, CACNB4, ULK4, DMD, CHN1, CAMK2D, FGF13, TOPAZ1, GALNT13, EYS, OSTM1, SHC4, UBLCP1, UGT3A2, CAMK4, KIF26B, TBC1D2B, NIPBL, FBXW11, POU2F1,
FBXO38, ATRNL1, PAPSS1, CETP, GCKR, AKAP13, HSPB7, BAG3, SOX5, FADS2, CHN2, TRHR, SLCO3A1, ZBTB17, LPA, APOC1, TMEM258, PCSK5, SLCO1B1, FHIT, BUD13, RYR1, COL17A1, CLMN, GPN1,
LPL, IFT172, HCG22, CELSR2, ZNF512, APOE, ZPR1, SPATA31H1, RUNX1, ASB18, LOC339975, ADD2, APOA5, LMNTD2, GTF3C2, SLC8A1, DNAJC5B, DHX16, ABCA1, RAF1, FGF1, DYNC2H1, RPS6KA1, WWOX, CNKSR3,
TTC7A, PRDM16, LDLRAD3, CRPPA, EXT1, PAIP2B, TOMM40, ZNF204P, FADS1, REDIC1, RBMS3, FBXL18, ADGRB3, APOC1P1, DYSF, PHF11, SLC28A3, NECTIN2, PLCL1, FNDC4, COBLL1, CNTNAP5, SCN11A, PRIM2, MARCHF1,
AKAP6, GLIS1, TSPAN9, KRT82, SLC4A1AP, TDP2, DNAJC7, ARL15, SHISA9, ABCB5, HOTTIP, LIPC, IQCK, MYRF, SLC12A3, ARMC2, ANTXR1, ATXN1, PPM1G, MLXIPL, EIF2B4, BABAM2, GRM3, NCAM2, MRC2,
APOL3, NRBP1, KIF16B, ZNF513, RBFOX1, DCPS, SNX17, NUDCD1, DLGAP1, FBXL7, GRIA4, APCDD1L, GPRC5B, IGF1, COL13A1, PHLDB2, KIAA0319, NRP1, MCF2L2, ZBBX, KCNB2, KAT2B, SH3BP4, SLC26A9, SLC24A4,
ELOVL5, CALCR, OFCC1, KRT84, MICA, SETD5, GUCY2D, FEN1, LRRC49, LDLR, VWC2L, ASTN2, RIMS1, KCNQ5, SLC9A9, ST3GAL3, ZNF618, SCARA3, SLIT2, MTMR2, CSMD2, TASP1, NRDE2, ATP8B1, SLC38A4,
KHDC1L, NYAP2, KDM4B, DPYD, NXPH1, EPB41L4A, CLNK, DNAH9, OPCML, UTP20, CDH4, ST8SIA1, OTOGL, TEAD3, SLC35F3, MCTP2, MATN2, KCNQ1, DGKI, AMPD3, SEZ6L, GAB1, LOC145845, SOSTDC1, TPTE2P6,
HS6ST3, BMERB1, THRB, RHPN2, CACNA1I, NELL1, NAALAD2, ADGRG5, KPNA5, ROBO2, PPP6R1, ITPR2, XDH, TBL2, PIGN, THAP10, F13A1, ATP10B, FRMD4A, DEXI, MSH5, NRXN2, KCNMA1, PPARD, TBXAS1,
PACRG, PRICKLE2, ERBB4, ABCC9, TULP1, APOB, SP140, FOXP1, BAZ1B, STAU2, PLCG2, COL5A3, ZNF217, CCT5, LDAF1, USP6NL, GALNT2, CDKAL1, L3MBTL4, GRAP2, CDHR5, MPZL1, DDX55, LINC02873, SPATA17,
TM4SF4, OXR1, N4BP1, LOC100506274, TANC1, LHFPL3, RASSF8, ST8SIA4, CDH18, CCDC81, TMC1, GRIN2A, EXT2, FOXN3, DCUN1D2, GADL1, SLC22A23, KLHDC7A, DYNLT5, GLRX3, PSORS1C3, LARP6, FSTL4, DOCK1, SAMD12,
PBX1, SMYD3, MTHFS, KDM1B, SGCD, MIOS, DCDC2, GDPD5, COL25A1, APP, THSD4, KCNIP4, LIN7A, ALDH9A1, PCDH9, LOC100507462, SIPA1L1
